Adult Pineoblastoma
Homo sapiens, Harmonizome dataset DisGeNET Gene-Disease Associations

Link: https://www.disgenet.org/browser/0/1/0/C0281332
Set type: disease
Association: gene-disease associations curated from genetic association studies
Measurement: genetic association by data aggregation from genome-wide association and other genetic association studies

Genes (12):
RB1, MYCN, CRB3, PDE4DIP, SMARCB1, DROSHA, ASMT, DICER1, TPH1, MYC, CRX, CD99
